# neutral sphingomyelin phosphodiesterase activity

Organism: Mus musculus
Source: Gene Ontology annotations
Aspect: molecular function
Evidence codes: IDA direct assay

Catalysis of the reaction: H2O + sphingomyelin = ceramide + choline phosphate + H+ in a neutral environment.

Genes annotated directly (1):
- Smpd3 (sphingomyelin phosphodiesterase 3, neutral): enables, IDA PMID:16025116; IDA PMID:23046545; IDA PMID:23973266; IDA PMID:25287744

Identifier: GO:0061751
Synonyms: neutral SMase; neutral sphingomyelinase
Parent terms: is a sphingomyelin phosphodiesterase activity
